Drosophila buzzatii: curated Gene Ontology annotations
Source: UniProt-GOA
Evidence codes: ISS sequence or structural similarity

alcohol dehydrogenase (NAD+) activity (molecular function, GO:0004022)
- Adh2 (Alcohol dehydrogenase 2): enables, ISS
